Organism: Caenorhabditis elegans
Source: Gene Ontology annotations
Aspect: biological process
Evidence codes: IEA electronic annotation; IMP mutant phenotype

Genes annotated directly (2):
- add-1 (Adducin-related protein 1;Class II aldolase/adducin N-terminal domain-containing protein): involved in, IMP PMID:24630719
- unc-43 (Calcium/calmodulin-dependent protein kinase II association-domain domain-containing protein;Calcium/calmodulin-dependent protein kinase type II): involved in, IEA

Further genes annotated to more specific terms (18):
- daf-16 (Forkhead box protein O)
- kin-2 (cAMP-dependent protein kinase regulatory subunit)
- gap-1 (C2 domain-containing protein;GTPase Activating Protein family;Ras GTPase-activating protein gap-1)
- str-131 (Serpentine receptor class r-10)
- magi-1 (Guanylate kinase;Membrane-associated guanylate kinase, WW and PDZ domain-containing protein 2;PDZ domain-containing protein)
- nos-1 (Nanos-type domain-containing protein)
- gap-3 (Ras-GAP domain-containing protein;SH2 domain-containing protein)
- syx-2 (Putative syntaxin-2)
- acy-1 (adenylate cyclase)
- kvs-4 (BTB domain-containing protein;putative voltage-gated potassium channel subunit kvs-4)
- glr-1 (Glutamate receptor 1)
- srd-28 (Serpentine receptor class delta-28)
- gpa-10 (Guanine nucleotide-binding protein alpha-10 subunit)
- nhr-153 (Nuclear hormone receptor family member nhr-153)
- let-60 (Ras protein let-60)
- fkh-9 (Forkhead transcription factor fkh-9)
- gap-2 (Ras GTPase-activating protein gap-2)
- kvs-3 (BTB domain-containing protein)

GO term: memory
The activities involved in the mental information processing system that receives (registers), modifies, stores, and retrieves informational stimuli. The main stages involved in the formation and retrieval of memory are encoding (processing of received information by acquisition), storage (building a permanent record of received information as a result of consolidation) and retrieval (calling back the stored information and use it in a suitable way to execute a given task).
Identifier: GO:0007613
Parent terms: is a learning or memory
Child terms with annotated genes: short-term memory (15); long-term memory (7); medium-term memory (4)
